Organism: Homo sapiens
Source: Probes & Drugs

Targets (4):
- AKT3 (AKT serine/threonine kinase 3): inhibitor; biochemical pActivity 5.99
- PIK3CB (phosphatidylinositol-4,5-bisphosphate 3-kinase catalytic subunit beta): inhibitor; biochemical pActivity 7.27
- COQ8A (coenzyme Q8A): inhibitor; biochemical pActivity 6.24
- PIK3CD (phosphatidylinositol-4,5-bisphosphate 3-kinase catalytic subunit delta): biochemical pActivity 6.4

Compound: GSK2336394
